# cholate 7-alpha-dehydrogenase (NAD+) activity

Organism: Xenopus laevis
Source: Gene Ontology annotations
Aspect: molecular function
Evidence codes: IEA electronic annotation

Catalysis of the reaction: cholate + NAD+ = -3alpha,12-alpha-dihydroxy-7-oxo--5beta-cholanate + H+ + NADH.

Genes annotated directly (1):
- hsd17b10.L (hydroxysteroid (17-beta) dehydrogenase 10 L homeolog): enables, IEA

Identifier: GO:0008709
Parent terms: is a steroid dehydrogenase activity, acting on the CH-OH group of donors, NAD or NADP as acceptor
